Organism: Homo sapiens
Source: Gene Ontology annotations
Aspect: biological process
Evidence codes: IDA direct assay; IEA electronic annotation; IMP mutant phenotype; ISS sequence or structural similarity; NAS non-traceable author statement

Genes annotated directly (25):
- CRACR2A (calcium release activated channel regulator 2A): involved in, IMP PMID:29987160
- HMGB1 (high mobility group box 1): involved in, IMP PMID:15944249
- IL10 (interleukin 10): involved in, IDA PMID:33737461
- IL18 (interleukin 18): involved in, NAS PMID:24115947
- IL18R1 (interleukin 18 receptor 1): involved in, NAS PMID:24115947
- IL18RAP (interleukin 18 receptor accessory protein): involved in, NAS PMID:24115947
- LEF1 (lymphoid enhancer binding factor 1): involved in, ISS
- NFKBIZ (NFKB inhibitor zeta): involved in, IEA
- PSMA1 (proteasome 20S subunit alpha 1): involved in, NAS PMID:30104634
- PSMA2 (proteasome 20S subunit alpha 2): involved in, NAS PMID:30104634
- PSMA3 (proteasome 20S subunit alpha 3): involved in, NAS PMID:30104634
- PSMA4 (proteasome 20S subunit alpha 4): involved in, NAS PMID:30104634
- PSMA5 (proteasome 20S subunit alpha 5): involved in, NAS PMID:30104634
- PSMA6 (proteasome 20S subunit alpha 6): involved in, NAS PMID:30104634
- PSMA7 (proteasome 20S subunit alpha 7): involved in, NAS PMID:30104634
- PSMB1 (proteasome 20S subunit beta 1): involved in, NAS PMID:30104634
- PSMB10 (proteasome 20S subunit beta 10): involved in, NAS PMID:30104634
- PSMB2 (proteasome 20S subunit beta 2): involved in, NAS PMID:30104634
- PSMB3 (proteasome 20S subunit beta 3): involved in, NAS PMID:30104634
- PSMB4 (proteasome 20S subunit beta 4): involved in, NAS PMID:30104634
- PSMB8 (proteasome 20S subunit beta 8): involved in, NAS PMID:30104634
- PSMB9 (proteasome 20S subunit beta 9): involved in, NAS PMID:30104634
- SEMA4A (semaphorin 4A): involved in, IEA
- STAT4 (signal transducer and activator of transcription 4): involved in, IDA PMID:14688310
- TMEM98 (transmembrane protein 98): involved in, ISS; IEA

Complexes and other annotated entities (3):
- Interleukin-18 receptor-ligand complex: involved in, NAS PMID:24115947
- 20S immunoproteasome complex: involved in, NAS PMID:30104634
- Interleukin-10 complex: involved in, IDA PMID:33737461

Further genes annotated to more specific terms (3):
MTOR SPN TBX21

GO term: T-helper 1 cell differentiation
The process in which a relatively unspecialized T cell acquires the specialized features of a T-helper 1 (Th1) cell. A Th1 cell is a CD4-positive, alpha-beta T cell that has the phenotype T-bet-positive and produces interferon-gamma.
Identifier: GO:0045063
Parent terms: is a alpha-beta T cell activation involved in immune response; is a T cell differentiation involved in immune response; is a T-helper cell differentiation; part of T-helper 1 type immune response
Child terms with annotated genes: T-helper 1 cell lineage commitment (3)
